secondary piRNA processing
Mus musculus, Gene Ontology annotations

A process leading to the generation of a functional secondary piRNA, involving a self-perpetuating piRNA loop, often called the ping-pong cycle, in which piRNAs are amplified by pairing with complementary transcripts (for example the transposable element mRNA target). In Drosophila, the processing involves the piwi proteins aubergine and Argonaute 3 and in mice, the piwi proteins Piwil2 and Piwil4.

Identifier: GO:0140965
Synonyms: ping-pong derived piRNA; secondary piRNA biogenesis; secondary PIWI-associated RNA processing
Parent terms: is a piRNA processing
Aspect: biological process
Evidence codes: IBA biological aspect of ancestor; IDA direct assay; IMP mutant phenotype

Genes annotated directly (5):
- Ddx4 (DEAD box helicase 4): involved in, IMP PMID:28633017
- Gtsf1 (gametocyte specific factor 1): involved in, IMP PMID:29437694
- Piwil2 (piwi-like RNA-mediated gene silencing 2): involved in, IDA PMID:18922463; IDA PMID:28633017; IMP PMID:29437694
- Piwil4 (piwi-like RNA-mediated gene silencing 4): involved in, IDA PMID:18922463; IMP PMID:29437694
- Tdrd12 (tudor domain containing 12): involved in, IBA
